# Behcet Syndrome

Organism: Homo sapiens
Source: Enrichr library PhenGenI Association 2021
Set type: genes mapped to variants associated with a trait
Resource: https://www.ncbi.nlm.nih.gov/gap/phegeni

Genes (167):
ABCB5, ACSBG1, ADAMTS9-AS2, ALDH1A2, ASTN2, ATP6V1G2, ATP6V1G2-DDX39B, C1GALT1, C3orf80, C6orf15, CCDC42, CCHCR1, CCR1, CCR3, CDHR3, CDK20, CDSN, CEBPB, CLASP2, CNOT2, COL28A1, COX6CP2, COX7BP1, CPLX1, CSMD1,
DDR1, DDX39B, DDX39BP2, DGKZP1, DHFRP2, EDDM3DP, EFCAB11, EIF4E3, ERAP1, ESM1, FBXL2, FGFR3P1, FLT1P1, FOXP1, FXYD5, FYCO1, GPM6A, HCG17, HCG18, HCG20, HCG21, HCG22, HCG26, HCG26P3, HCG26P4,
HCG27, HCG4, HCG4P5, HCG4P7, HCG4P8, HCG9, HCP5, HLA-B, HLA-C, HLA-DOB, HLA-E, HLA-F, HLA-F-AS1, HLA-S, HLA-U, HLA-W, HLA-X, HMGXB4, IFITM4P, IFNGR1, IFT80, IL10, IL12A-AS1, IL12RB2, IL1R2,
IL22RA2, IL23R, ILDR1, ISX, JARID2, KLRC4, KLRC4-KLRK1, KSR2, LACC1, LARP1, LETR1, LINC00243, LINC01018, LINC01107, LINC01149, LOC101928205, LOC101929072, LOC102724748, LTA, LZTFL1, MAGI1, MCCD1, MCF2L2, MDC1, MICA,
MICB, MICC, MICD, MICF, MICG, MIR1284, MIR3141, MOG, MUC21, MUC22, MUCL3, MYRFL, NAPGP2, NCR3, NFKBIL1, NR3C1, NRBF2P2, NSMCE2, OR2H5P, PAPPA-AS1, POLR1HASP, POLR2M, POU5F1, PPIAP9, PPP1R10,
PRKAB1, PSORS1C1, PSORS1C2, PSORS1C3, RFC5, RNF39, RPL15P4, RPL26P5, RPL3P2, RPS10P3, RPS26P53, RYBP, SFTA2, SHQ1, SNORD117, SNX18, SP8, STAT4, SUMO2P1, TAP2, TCF19, TFCP2L1, TMEM233, TMPOP1, TRIM26,
TRIM31, TRIM31-AS1, TRIM40, TWIST2, UBD, UBE2QL1, UBP1, UBQLN1P1, UQCRC2P1, UQCRHP1, VARS2, WASF5P, WDFY4, WWTR1, XPO6P1, ZDHHC20P1, ZFP57
